Transcription factor: UPB1 (AT2G47270)
Species: Arabidopsis thaliana
Database: AGRIS AtRegNet

Confirmed direct targets, activated, PMID 21074051 (3):
- AT5G17820 (Peroxidase superfamily protein)
- AT4G11290 (Peroxidase superfamily protein)
- AT4G16270 (peroxidase superfamily protein)

Unconfirmed direct targets, PMID 21074051 (156):
ABCC7, ACP2, ACT7, AGL6, APK2B, APS1, ARL1, AT1G13940, AT1G16430, AT1G16445, AT1G19690, AT1G19710, AT1G20430, AT1G20460, AT1G24620, AT1G24640, AT1G53450, AT1G53460, AT1G54575, AT1G57540, AT1G57550, AT1G68568, AT1G68580, AT1G70160, AT1G70180,
AT2G17410, AT2G18610, AT2G18630, AT2G18670, AT2G18680, AT2G19120, AT2G19130, AT2G19780, AT2G19790, AT2G24545, AT2G24550, AT2G24560, AT2G32130, AT2G32140, AT2G32150, AT2G32160, AT2G33830, AT2G37240, AT2G47050, AT3G03000, AT3G08960, AT3G08980, AT3G20450, AT3G20460, AT3G21900,
AT3G51660, AT3G51670, AT3G52790, AT3G52800, AT3G55750, AT3G57060, AT3G57070, AT4G01020, AT4G08630, AT4G08640, AT4G09040, AT4G09060, AT4G09070, AT4G09690, AT4G09700, AT4G16260, AT4G18950, AT4G30350, AT5G04120, AT5G06970, AT5G06980, AT5G09460, AT5G10040, AT5G10050, AT5G17830,
AT5G26345, AT5G41310, AT5G41690, AT5G41710, AT5G46910, AT5G47210, AT5G47225, ATCRT1, ATERDJ3A, ATG8E, BBX31, BEL10, BST1, CCA1, CNGC13, COR47, DiT1, ECT5, EFE, EMB2729, ERF2, FIM1, FRA1, G3Pp1, GYRB3,
HAM1, HBP5, HSFA1E, HSL1, LAC7, MAP18, MBAC1, MC8, MEE12, MLO7, MMP, MSL4, MSS1, MYB1, MYB111, MYB46, MYB50, NAC047, NPR3, NRPB9B, NRPE5, NTRA, OZF2, PES1, PEX11B,
PKS1, PNP-A, PROT2, PRR5, PSI-P, PTI1-4, PTR2, RSH3, SAP18, SDR2, SERAT2;2, SHV3, SIM, SPL1, SPL2, SPX1, STP1, SWEET8, TBL27, TGA4, TOC75-IV, TTG2, UBC8, UBQ10, UMAMIT13,
UMAMIT40, UTR1, WRKY65, WRKY72, ZFP7, ZIP8
